Organism: Danio rerio
Source: ZFIN single-gene phenotypes, by affected structure or process
Aspect: biological process

Genes whose perturbation gives this phenotype (12):
- acvrl1 (activin A receptor like type 1): (decreased occurrence) acvrl1<y6/y6>; la116Tg; sd2Tg ZDB-PUB-110325-2
- bay: (disrupted) bay<s889/s889> (TL) ZDB-PUB-070614-17
- ccr7 (C-C motif chemokine receptor 7): (disrupted) sd2Tg; y1Tg + MO1-ccr7 ZDB-PUB-050818-2
- ctb: (disrupted) ctb<s479/s479> (TL) ZDB-PUB-070614-17
- gln: (disrupted) gln<s839/s839> (TL) ZDB-PUB-070614-17
- irak3 (interleukin 1 receptor associated kinase 3): (disrupted) sd2Tg; y1Tg + MO1-irak3 ZDB-PUB-050818-2
- lgr: (disrupted) lgr<s258/s258> (TL) ZDB-PUB-070614-17
- plxnd1 (plexin D1): (disrupted) WT + MO2-plxnd1 ZDB-PUB-040709-6; (disrupted) WT + MO1-plxnd1 ZDB-PUB-040709-6
- ruc: (disrupted) ruc<s869/s869> (TL) ZDB-PUB-070614-17
- slv: (disrupted) slv<s887/s887>; s843Tg ZDB-PUB-070614-17
- spry4 (sprouty homolog 4 (Drosophila)): (disrupted) sd2Tg; y1Tg + MO1-spry4 + MO2-spry4 ZDB-PUB-050818-2
- tnnt2a (troponin T type 2a (cardiac)): (disrupted) s843Tg + MO1-tnnt2a ZDB-PUB-120822-32

Phenotype: blood vessel remodeling
The reorganization or renovation of existing blood vessels.
Identifier: GO:0001974
Synonyms: blood vessel remodelling
Parent terms: is a tissue remodeling
